irregularly shaped pupil
Mus musculus, Mouse Genome Informatics, Mammalian Phenotype annotations of single-gene genotypes

shape defects in the aperture of the iris through which light rays enter the eye, usually circular

Identifier: MP:0001319
Parent terms: is a abnormal pupil morphology

Genes whose perturbation gives this phenotype (42):
- Adamtsl4 (ADAMTS-like 4): Adamtsl4<em1(IMPC)J>/Adamtsl4<em1(IMPC)J>
- Bmp4 (bone morphogenetic protein 4): Bmp4<tm1Blh>/Bmp4<+> PMID:11722794
- Bmpr1b (bone morphogenetic protein receptor, type 1B): Bmpr1b<em1(IMPC)Mbp>/Bmpr1b<em1(IMPC)Mbp>
- Cat4 (dominant cataract 4): Cat4<Apcat1-2>/Cat4<+> PMID:7035547
- Col18a1 (collagen, type XVIII, alpha 1): Col18a1<tm1.1(KOMP)Vlcg>/Col18a1<tm1.1(KOMP)Vlcg>
- Col4a1 (collagen, type IV, alpha 1): Col4a1<Svc>/Col4a1<+> PMID:11929848
- Col4a3 (collagen, type IV, alpha 3): Col4a3<tm1b(EUCOMM)Wtsi>/Col4a3<tm1b(EUCOMM)Wtsi>
- Eccp: Eccp<1Jrt>/Eccp<1Jrt>; Eccp<1Jrt>/Eccp<+>
- Efna5 (ephrin A5): Efna5<tm1b(EUCOMM)Wtsi>/Efna5<tm1b(EUCOMM)Wtsi>
- Elavl2 (ELAV like RNA binding protein 2): Elavl2<em1(IMPC)J>/Elavl2<+>
- Eps15l1 (EGFR pathway substrate 15-like 1): Eps15l1<em1(IMPC)J>/Eps15l1<em1(IMPC)J>
- Fgf7 (fibroblast growth factor 7): Fgf7<tm1e.1(EUCOMM)Hmgu>/Fgf7<tm1e.1(EUCOMM)Hmgu>
- Flna (filamin, alpha): Flna<Dilp2>/Flna<+> PMID:16825286
- Foxc1 (forkhead box C1): Foxc1<tm1Blh>/Foxc1<+> PMID:10767326
- Gja1 (gap junction protein, alpha 1): Gja1<M1Jrt>/Gja1<+> PMID:16155213
- Hsd17b4 (hydroxysteroid (17-beta) dehydrogenase 4): Hsd17b4<em1(IMPC)Tcp>/Hsd17b4<em1(IMPC)Tcp>
- Hsf4 (heat shock transcription factor 4): Hsf4<tm1b(KOMP)Wtsi>/Hsf4<tm1b(KOMP)Wtsi>
- Iac (iris anomaly with cataract): Iac/Iac<+> PMID:7035547
- Igsf9b (immunoglobulin superfamily, member 9B): Igsf9b<em1(IMPC)J>/Igsf9b<em1(IMPC)J>
- Jag1 (jagged 1): Jag1<tm1Grid>/Jag1<+> PMID:10196361
- Lmx1b (LIM homeobox transcription factor 1 beta): Lmx1b<tm1Rjo>/Lmx1b<tm1Rjo> PMID:10660670; Lmx1b<Icst>/Lmx1b<+> PMID:11929848; Lmx1b<tm1Rjo>/Lmx1b<tm1Rjo> PMID:20568247
- Masp1 (MBL associated serine protease 1): Masp1<tm1.1(KOMP)Vlcg>/Masp1<tm1.1(KOMP)Vlcg>
- Med12l (mediator complex subunit 12-like): Med12l<em1(IMPC)J>/Med12l<em1(IMPC)J>
- Ncald (neurocalcin delta): Ncald<tm1.1(KOMP)Vlcg>/Ncald<tm1.1(KOMP)Vlcg>
- Nxn (nucleoredoxin): Nxn<tm1a(EUCOMM)Wtsi>/Nxn<+>
- Pax6 (paired box 6): Pax6<3Neu>/Pax6<+> PMID:11779807; Pax6<4Neu>/Pax6<+> PMID:11779807; Pax6<7Neu>/Pax6<+> PMID:11779807
- Pitx2 (paired-like homeodomain transcription factor 2): Pitx2<tm1Jfm>/Pitx2<tm1Jfm> PMID:10499585; Pitx2<tm1b(EUCOMM)Wtsi>/Pitx2<+>
- Pkig (protein kinase inhibitor, gamma): Pkig<tm1b(EUCOMM)Hmgu>/Pkig<tm1b(EUCOMM)Hmgu>
- Podn (podocan): Podn<tm1b(KOMP)Wtsi>/Podn<tm1b(KOMP)Wtsi>
- Ppfia3 (protein tyrosine phosphatase, receptor type, f polypeptide (PTPRF), interacting protein (liprin), alpha 3): Ppfia3<em1(IMPC)J>/Ppfia3<em1(IMPC)J>
- Ppp2r5c (protein phosphatase 2, regulatory subunit B', gamma): Ppp2r5c<em1(IMPC)Mbp>/Ppp2r5c<em1(IMPC)Mbp>
- Rnps1 (RNA binding protein with serine rich domain 1): Rnps1<em1(IMPC)Hmgu>/Rnps1<+>
- Sema3e (sema domain, immunoglobulin domain (Ig), short basic domain, secreted, (semaphorin) 3E): Sema3e<em1(IMPC)H>/Sema3e<em1(IMPC)H>
- Sh3pxd2b (SH3 and PX domains 2B): Sh3pxd2b<nee>/Sh3pxd2b<nee> PMID:21282566
- Slc20a2 (solute carrier family 20, member 2): Slc20a2<tm1a(EUCOMM)Wtsi>/Slc20a2<tm1a(EUCOMM)Wtsi>
- Slc44a1 (solute carrier family 44, member 1): Slc44a1<tm1b(EUCOMM)Hmgu>/Slc44a1<tm1b(EUCOMM)Hmgu>
- Sox2 (SRY (sex determining region Y)-box 2): Sox2<em1(IMPC)Mbp>/Sox2<+>
- Ttc39c (tetratricopeptide repeat domain 39C): Ttc39c<em1(IMPC)J>/Ttc39c<em1(IMPC)J>
- U2af1 (U2 small nuclear ribonucleoprotein auxiliary factor (U2AF) 1): U2af1<em1(IMPC)J>/U2af1<+>
- Ubl7 (ubiquitin-like 7 (bone marrow stromal cell-derived)): Ubl7<em1(IMPC)Tcp>/Ubl7<em1(IMPC)Tcp>
- Usp50 (ubiquitin specific peptidase 50): Usp50<tm1(KOMP)Vlcg>/Usp50<+>
- Wnt2b (wingless-type MMTV integration siteWNT): Wnt2b<tm1b(EUCOMM)Wtsi>/Wnt2b<tm1b(EUCOMM)Wtsi>
